# 2'-deoxyribonucleotide biosynthetic process

Organism: Homo sapiens
Source: Harmonizome dataset GO Biological Process Annotations 2015
Set type: biological process

The chemical reactions and pathways resulting in the formation of a 2'-deoxyribonucleotide, a compound consisting of 2'-deoxyribonucleoside (a base linked to a 2'-deoxyribose sugar) esterified with a phosphate group at either the 3' or 5'-hydroxyl group of the sugar. (Gene Ontology, GO_0009265)

Genes (9):
CMPK1, GUK1, DUT, TYMS, TBPL1, ADK, DTYMK, AK5, CMPK2

Link: http://amigo.geneontology.org/amigo/term/GO:0009265
